Organism: Mus musculus (genes given as human orthologs)
Source: Harmonizome dataset MPO Gene-Phenotype Associations
Set type: phenotype
Association: gene-phenotype associations from phenotyping studies of knockout mice
Measurement: association by various assays depending on phenotype

Genes (56):
MUS81, FOXJ1, LEP, SOS1, GAA, CKMT2, PKD1, PLAU, VAV3, CASQ2, HRAS, ROBO1, LAMA4, MYLK3, DNAH11, FKBP1B, MAPK7, CHGA, TTN, CAV3, ATP2A2, ITGB3, IRX4, LRP2, LEPR,
ABCA1, SLC8A1, LOX, DNAH5, PFKM, NOS1, MYBPC3, TERC, CAV1, VAV2, NDST1, EGFR, NPPA, PLAT, GLA, MB, NOS3, HDAC9, ADAMTS6, INS, HMGA1, TRIM63, TAL1, IER3, HEY2,
KLF15, AP2B1, RNLS, RYR2, PTPN11, MYH6

Set: heart left ventricle hypertrophy
Link: http://www.informatics.jax.org/searches/Phat.cgi?id=MP:0002625
